Organism: Homo sapiens
Source: miEAA, miRWalk Diseases mature

microRNAs (29):
hsa-let-7a-5p hsa-let-7b-3p hsa-let-7b-5p hsa-miR-106b-5p hsa-miR-107 hsa-miR-126-3p hsa-miR-137-3p hsa-miR-140-5p hsa-miR-143-3p hsa-miR-145-5p hsa-miR-15b-5p hsa-miR-183-5p hsa-miR-186-5p hsa-miR-192-5p hsa-miR-195-5p hsa-miR-21-5p hsa-miR-216b-5p hsa-miR-25-3p hsa-miR-320a-3p hsa-miR-337-3p hsa-miR-34a-5p hsa-miR-362-3p hsa-miR-365a-3p hsa-miR-519c-3p hsa-miR-630
hsa-miR-633 hsa-miR-675-5p hsa-miR-760 hsa-miR-98-5p

microRNA set: Colonic Neoplasms
